Organism: Schizosaccharomyces pombe
Source: Gene Ontology annotations
Aspect: molecular function
Evidence codes: ISO sequence orthology; NAS non-traceable author statement

Genes annotated directly (2):
- coq10 (ubiquinone-binding protein Coq10): enables, ISO (has input coenzyme Q10)
- gcv3 (glycine decarboxylase complex subunit H): enables, NAS

Further genes annotated to more specific terms (140):
mcm2, ccp1, oxa102, nap1, svf2, SPOM_SPAC806.02C, sam50, pob1, rrb1, npc2, dph3, SPOM_SPBC887.12, kap109, hip3, cut15, pcf3, emc6, tim9, fap7, osh41, SPOM_SPAC4F10.16C, ssc1, asf1, crm1, dnf1,
yta4, kap113, bcs1, mim1, emc1, tcb1, SPOM_SPAPB1A10.07C, get1, get3, oss1, oxa101, mim2, cox1102, SPOM_SPAC4H3.09, svf1, tim8, atp23, nfs1, sco1, mug89, fas2, tco1, opi10, cta4, cox17,
rtt106, cox1101, tim13, osh6, emc3, cmc2, ani1, cox20, pdr16, imp1, osh2, atp12, SPOM_SPCC63.06, dhm1, osh42, oca3, ups2, kap104, dnf2, rga10, chz1, kap123, nap2, nxt2, kap95,
spt16, ups1, abo1, msn5, atp10, atg9, csr103, get4, cox18, mdm34, nmd5, hrp1, abo2, spt6, kap111, get2, fxn1, nbp35, hsp16, los1, atg2, ccs1, mis16, acl4, mdm12,
slm9, pcf2, csr101, vps1302, swr1, neo1, ltc2, swc2, pmp20, pls1, fft3, hip4, zng1, tcb3, spt2, osh3, mrc1, atx1, hip1, scm3, sim3, vps1301, csr102, mtr10, tim23,
rft1, prw1, sal3, kap114, pob3, ltc1, tim10, pcf1, mdm10, spo20, gar2, mmm1, ist2, emc7, isu1

GO term: molecular carrier activity
Directly binding to a specific ion or molecule and delivering it either to an acceptor molecule or to a specific location.
Identifier: GO:0140104
Parent terms: is a molecular_function
Child terms with annotated genes: lipid carrier activity (41); metallochaperone activity (12); sulfur carrier activity (1); nucleocytoplasmic carrier activity (17); phosphopantetheine-dependent carrier activity (2); protein carrier activity (67)
